T7 vertebral cartilage condensation
Mus musculus, Alliance of Genome Resources curated wild-type expression

Identifier: EMAPA:19375
Parent terms: is a thoracic vertebral cartilage condensation
Aspect: anatomical structure

Genes expressed here (13):
- Hoxa3 (homeobox A3): (TS20, RNA in situ) PMID:2904354
- Hoxa5 (homeobox A5): (TS19, RNA in situ) PMID:8625838; (TS20, RNA in situ) PMID:9603431; 1 more
- Hoxa7 (homeobox A7): (TS19, RNA in situ) PMID:8625838
- Hoxb3 (homeobox B3): (TS19, RNA in situ) PMID:8625838
- Hoxb4 (homeobox B4): (TS19, RNA in situ) PMID:8625838
- Hoxb5 (homeobox B5): (TS19, RNA in situ) PMID:8625838
- Hoxb6 (homeobox B6): (TS19, RNA in situ) PMID:8625838; (TS19, RNA in situ) PMID:8104549
- Hoxb8 (homeobox B8): (TS19, RNA in situ) PMID:8625838
- Hoxc5 (homeobox C5): (TS20, RNA in situ) PMID:1976088; (TS19, RNA in situ) PMID:8625838
- Hoxc6 (homeobox C6): (TS20, RNA in situ) PMID:9242489; (TS19, RNA in situ) PMID:8625838
- Hoxc8 (homeobox C8): (TS21, RNA in situ) PMID:1723949; (TS20, RNA in situ) PMID:9242489; 1 more
- Hoxd4 (homeobox D4): (TS19, RNA in situ) PMID:8625838
- Pax1 (paired box 1): (TS20, RNA in situ) PMID:8625838
